Organism: Homo sapiens
Source: Harmonizome dataset COSMIC Cell Line Gene Mutation Profiles
Set type: cell line
Association: gene-cell line associations by mutation of gene in cell line
Measurement: gene mutation by data aggregation

Genes (203):
ABCA13, ABCC12, ADAMTS17, ADAP1, ADARB2, ADGRV1, AGL, AKR7L, ALDH4A1, ALOX15B, AMDHD2, AMY1C, ANK2, ANKRD11, AQP1, AREL1, ARFGEF3, ARHGAP23, ARHGAP4, ARHGEF15, ASPSCR1, ASTN1, AVPR1A, B3GNT9, BZW1,
CD226, CDH20, CDH4, CEP170B, CNTNAP3B, CNTNAP4, COL4A1, COX4I2, CPSF1, CSMD2, CUL9, CYP2C8, CYP2J2, DDHD2, DHX37, DMBT1, DMBX1, DNAH1, DNAJC30, DRC7, ELANE, ENPP3, EPB41L4A, EPHX1, ETNK2,
ETS1, EVC, FBXO38, FBXW10, FIP1L1, FPGS, FRRS1, FRY, FYCO1, GALNTL6, GSG1, GTF2H4, H1-10, HECTD3, HFM1, HLA-C, HSD17B6, HSPA1L, HSPG2, HTR3A, IER5, IGSF3, IPO4, JAG1, KANSL1,
KDM1B, KIAA1671, KIF1B, KMT2A, KRTAP4-6, KRTAP5-11, KRTAP6-1, LAMA1, LGALS9, LRP1B, MACF1, MAOA, MAP4K3, MAP7D1, MED12L, MLYCD, MPL, MRPL13, MRPL54, MRTO4, MSMP, MTMR10, MTMR12, MUC2, MUC4,
MYH6, MYH7B, MYO18B, MYOM2, NDUFA5, NEK1, NLRP7, NPC1, NPSR1, NUP58, NVL, OAZ2, ODF2, OR2T33, PCDHB14, PCNT, PCNX3, PDE4DIP, PDLIM2, PHRF1, PKD1L1, PKHD1L1, PLA2G4E, PLEKHA8, PLEKHG3,
PNMA8B, POLR3C, POU5F1B, PRAME, PRICKLE4, PRMT6, PRR14L, PRSS36, PSKH1, RAPGEF4, RARS2, RASGRP2, RAX, RBP3, RFX7, RGS3, RIC1, RPLP0, RPS24, RPS6KA1, RSKR, SCAND3, SCN1A, SCRIB, SFRP5,
SH3TC2, SHROOM3, SI, SKIC2, SLAMF9, SLC16A4, SLC20A2, SLC24A3, SLC25A11, SNX19, SORCS1, SORT1, SP110, SPTLC2, ST8SIA6, STAG3, SURF1, SYNE1, TAB3, TDRD6, TENM2, TERT, TG, THAP3, TLR9,
TMC2, TMEM178A, TMPRSS5, TNC, TNNI3K, TRAF6, TREML2, TRIM21, TRMT13, TTC3, TTN, UBASH3A, VWA2, WNT2B, YBX1, ZC3H18, ZFHX3, ZFPM2, ZFYVE16, ZMYM6, ZNF2, ZNF225, ZNF287, ZNF527, ZNF77,
ZNF778, ZSCAN21, ZZEF1

Gene set: BPH-1
Human benign prostate hyperplasia; prostate epithelial cells from a 68-year-old man with benign prostate hyperplasia; cells were immortalized with SV-40 large T-antigen; cells were described to express cytokeratins 8, 18, and 19 (but not 14) and to metabolize prostatic androgens. (BRENDA Tissue and Enzyme Source Ontology, BTO_0001323)
